Organism: Homo sapiens
Source: DSigDB
Evidence: approved drug, ChEMBL activity

Targets (3):
- EHMT2 (euchromatic histone lysine methyltransferase 2): Potency 35481.3 nM; Potency 44668.4 nM
- GFER (growth factor, augmenter of liver regeneration): AC50 1284.0 nM
- KCNH2 (potassium voltage-gated channel subfamily H member 2): Potency 10000.0 nM

Compound: PROMAZINE HYDROCHLORIDE
